Gene set: Breast Fibrocystic Disease
Species: Homo sapiens
Database: Enrichr library DisGeNET
Set type: genes associated with a disease
Resource: https://www.disgenet.org

Genes (74):
- AKIP1 (A-kinase interacting protein 1)
- APOD (apolipoprotein D)
- AR (androgen receptor)
- ARTN (artemin)
- BRCA1 (BRCA1 DNA repair associated)
- CA9 (carbonic anhydrase 9)
- CCND1 (cyclin D1)
- CDKN1B (cyclin dependent kinase inhibitor 1B)
- CEACAM5 (CEA cell adhesion molecule 5)
- COMT (catechol-O-methyltransferase)
- CXCR4 (C-X-C motif chemokine receptor 4)
- CYP11A1 (cytochrome P450 family 11 subfamily A member 1)
- CYP17A1 (cytochrome P450 family 17 subfamily A member 1)
- CYP19A1 (cytochrome P450 family 19 subfamily A member 1)
- CYP1A1 (cytochrome P450 family 1 subfamily A member 1)
- CYP1B1 (cytochrome P450 family 1 subfamily B member 1)
- DERL2 (derlin 2)
- EGFR (epidermal growth factor receptor)
- ERBB2 (erb-b2 receptor tyrosine kinase 2)
- ERCC4 (ERCC excision repair 4, endonuclease catalytic subunit)
- ESR1 (estrogen receptor 1)
- ESR2 (estrogen receptor 2)
- FASLG (Fas ligand)
- FHIT (fragile histidine triad diadenosine triphosphatase)
- FOSL1 (FOS like 1, AP-1 transcription factor subunit)
- GFRA1 (GDNF family receptor alpha 1)
- GSTK1 (glutathione S-transferase kappa 1)
- GSTM1 (glutathione S-transferase mu 1)
- GSTM2 (glutathione S-transferase mu 2)
- GSTP1 (glutathione S-transferase pi 1)
- HGF (hepatocyte growth factor)
- HNMT (histamine N-methyltransferase)
- HSD17B1 (hydroxysteroid 17-beta dehydrogenase 1)
- IGF1 (insulin like growth factor 1)
- IGF2 (insulin like growth factor 2)
- IGFBP3 (insulin like growth factor binding protein 3)
- IL10 (interleukin 10)
- INSL3 (insulin like 3)
- KRT19 (keratin 19)
- LPCAT1 (lysophosphatidylcholine acyltransferase 1)
- MDM2 (MDM2 proto-oncogene)
- MIR202 (microRNA 202)
- MIR379 (microRNA 379)
- MIRLET7B (microRNA let-7b)
- MMP1 (matrix metallopeptidase 1)
- MMP2 (matrix metallopeptidase 2)
- MMP9 (matrix metallopeptidase 9)
- MT-CO2 (mitochondrially encoded cytochrome c oxidase II)
- MT-ND5 (mitochondrially encoded NADH dehydrogenase 5)
- MTHFR (methylenetetrahydrofolate reductase)
- MYC (MYC proto-oncogene, bHLH transcription factor)
- NAT2 (N-acetyltransferase 2)
- NR0B1 (nuclear receptor subfamily 0 group B member 1)
- ODC1 (ornithine decarboxylase 1)
- OTUD4 (OTU deubiquitinase 4)
- PCNA (proliferating cell nuclear antigen)
- PIP (prolactin induced protein)
- PPP6R3 (protein phosphatase 6 regulatory subunit 3)
- PRL (prolactin)
- PTGS2 (prostaglandin-endoperoxide synthase 2)
- RAB40B (RAB40B, member RAS oncogene family)
- RAC1 (Rac family small GTPase 1)
- RARA (retinoic acid receptor alpha)
- RASSF1 (Ras association domain family member 1)
- RBP1 (retinol binding protein 1)
- RNF115 (ring finger protein 115)
- SCGB3A1 (secretoglobin family 3A member 1)
- SDC3 (syndecan 3)
- SHBG (sex hormone binding globulin)
- SLC2A1 (solute carrier family 2 member 1)
- SLCO6A1 (solute carrier organic anion transporter family member 6A1)
- TIMP1 (TIMP metallopeptidase inhibitor 1)
- TP53 (tumor protein p53)
- XRCC1 (X-ray repair cross complementing 1)
